WNK2 (WNK lysine deficient protein kinase 2)
Homo sapiens, KEA3, GTEx.coexp library

Content: genes co-expressed with the kinase across GTEx samples

Co-expressed genes (300):
ACO2, ACOT11, ACTC1, ACTN2, ADPRHL1, AK1, ALPK2, ANKMY2, ANKRD1, ANO5, APOO, ARIH2, ARMH3, ATP2A2, ATP5F1A, ATP5F1B, ATP5F1C, ATP5F1D, ATP5IF1, ATP5MC1, ATP5MC2, ATP5MC3, ATP5ME, ATP5MG, ATP5MJ,
ATP5MK, ATP5PB, ATP5PD, ATP5PF, ATP5PO, ATPAF1, BZW2, C3orf18, C6orf136, CACNB2, CASQ2, CCDC141, CCDC85C, CHCHD10, CHRM2, CIB2, CISD1, CISTR, CKMT2, COQ10A, COQ3, COQ9, CORIN, COX4I1, COX5A,
COX5B, COX6A2, COX6B1, COX6C, COX7A1, COX7B, COX7C, COX8A, COXFA4, CPT1B, CS, CSRP3, CYC1, CYCS, CYP2J2, DAND5, DCUN1D2, DGLUCY, DHRS7C, DIRAS1, DLD, DMAC1, DMAC2, DOK7, DUSP3,
ECSIT, EEF1A2, EIF1B, EIF3K, ENTPD6, ESRRA, FABP3, FBXO40, FGF12, FH, FHOD3, FILIP1, FITM1, FITM2, FSD2, FUNDC2, FXR2, GATB, GBA2, GOT1, GOT2, GPD1L, GPR22, HADHB, HHATL,
HRC, HSPB3, HSPB7, HSPB8, IDH3A, IDH3B, IDI2-AS1, IGSF5, IMMT, ITGB1BP2, KCNH2, KLHL31, KLHL7, KRABD3, LAPTM4B, LARGE1, LDB3, LINC00881, LINC01128, LINC01460, LINC01880, LINC01954, LINC02502, LINC02517, LMOD2,
LRRC10, LRRC49, LRRC53, LSMEM2, MAP7D1, MAPDA, MB, MCRS1, MDH1, MDH2, MED9, MFN2, MICOS10, MIR3936HG, MKKS, MLYCD, MPC1, MRPL35, MRPS7, MRPS9, MRS2, MSRB2, MTFR1L, MTIF3, MTUS2,
MYBPC3, MYBPHL, MYH6, MYH7B, MYL4, MYL7, MYLK3, MYOM1, MYOM2, MYOM3, MYOZ2, NALF2, NAV2-AS2, NBEA, NDUFA1, NDUFA10, NDUFA11, NDUFA12, NDUFA13, NDUFA3, NDUFA5, NDUFA6, NDUFA8, NDUFA9, NDUFAB1,
NDUFAF4, NDUFAF5, NDUFB1, NDUFB10, NDUFB11, NDUFB2, NDUFB3, NDUFB4, NDUFB5, NDUFB6, NDUFB7, NDUFB8, NDUFB9, NDUFC1, NDUFS1, NDUFS2, NDUFS3, NDUFS5, NDUFS6, NDUFS7, NDUFS8, NDUFV1, NDUFV3, NEBL, NIPSNAP2,
NKX2-5, NMRK2, NNT, NOMO1, NPY6RP, NRTN, NTMT2, OGDH, OTOGL, OXCT1, PAK6-AS1, PAM, PDE4DIP, PDHA1, PDK2, PGAP4, PHPT1, PIP5K1B, PKP2, PLN, PLPP7, POPDC2, PPP2R3B, PRADC1, PRDX2,
PRKAA2, PRKACA, PRKAG2, PRKN, PTGES2, PTP4A3, PXDNL, PYGB, RAB9B, RABGAP1L, RABL6, RAVER2, RBM20, RBPMS2, RD3L, RILPL1, RNF207, RYR2, S100A1, SBK2, SBK3, SCN5A, SDHA, SGCG, SHD,
SLC25A11, SLC25A12, SLC25A3, SLC25A4, SLC2A11, SLC2A4, SLC41A1, SLC4A3, SLC6A8, SLC8A1, SMPX, SRL, SSTR5, SUCLG1, SYNPO2L, TBX20, TBX5, TCAP, TECRL, TIMM21, TIMM44, TLE5, TMEM143, TMEM178B, TMEM182,
TMOD1, TNNC1, TNNI3, TNNI3K, TNNT2, TOM1L2, TPM1, TRAK1, TSPAN18, UBL4A, UNC45B, UQCC1, UQCC2, UQCR10, UQCR11, UQCRB, UQCRC1, UQCRC2, UQCRFS1, UQCRH, UQCRQ, URGCP, USP28, VDAC3, ZNF768
